GO term: lipoxygenase pathway
Species: Canis lupus familiaris
Database: Gene Ontology annotations
Description: The chemical reactions and pathways by which an unsaturated fatty acid (such as arachidonic acid or linolenic acid) is converted to other compounds, and in which the first step is hydroperoxide formation catalyzed by lipoxygenase.
Identifier: GO:0019372
Parent terms: is a fatty acid metabolic process; is a icosanoid metabolic process
Aspect: biological process
Evidence codes: IBA biological aspect of ancestor; IEA electronic annotation

Genes annotated directly (2):
- ALOX5 (arachidonate 5-lipoxygenase): involved in, IBA
- GPX1 (glutathione peroxidase 1): involved in, IEA

Genes annotated directly: involved in, IBA; IEA (6):
- ALOX15 (arachidonate 15-lipoxygenase)
- ALOX12 (arachidonate 12-lipoxygenase, 12S type)
- ALOXE3 (arachidonate lipoxygenase 3)
- GPX4 (glutathione peroxidase 4)
- ALOX12B (arachidonate 12-lipoxygenase, 12R type)
- LOC119871841 (polyunsaturated fatty acid (12S)/(13S)-lipoxygenase, epidermal-type-like)
